Curated Gene Ontology annotations of one organism
Evidence codes: ISS sequence or structural similarity

clathrin-dependent endocytosis of virus by host cell (biological process, GO:0075512)
- env (Envelope glycoprotein gp160): involved in, ISS

fusion of virus membrane with host plasma membrane (biological process, GO:0019064)
- env: involved in, ISS

viral protein processing (biological process, GO:0019082)
- env: involved in, ISS

virion attachment to host cell (biological process, GO:0019062)
- env: involved in, ISS

host cell plasma membrane (cellular component, GO:0020002)
- env: located in, ISS

Organism: Human immunodeficiency virus type 1 (WMJ1 isolate)
